ZBTB42 (zinc finger and BTB domain containing 42)
Homo sapiens, ChEA3 tissue library, circulatory

Content: genes co-expressed with the factor in samples of this tissue

Co-expressed genes (300):
ZNF205, RNF31, BORCS6, APBB1, ZNF653, HGS, DAPK3, ZNF282, ZNF768, IRF2BP1, UBTD1, CACTIN, INTS5, PPP1R26, PKN1, ZNF696, ESS2, LRSAM1, PARS2, DNAJC5, PAOX, NFKBIL1, BCAR1, TTLL11, FAM53A,
FBXW9, PGAP6, TMEM250, SCRIB, TMEM102, FBXL19, STK25, TNIP2, SPINDOC, WDR25, OVCA2, TRMT1, METTL25B, PWWP2B, VPS37D, ARMC5, TOR4A, MICALL1, ATXN7L3, CPLANE2, GALK1, NADK, FAAP100, GOLGA8H, ZNF79,
TPRN, HEXIM2, TMEM115, PIAS4, B3GALT6, PHRF1, CCDC71, NPLOC4, MYH9, TMCC2, CTB-50L17.10, TBKBP1, FSD1, PPP1R37, KIF1C, TOP3B, RHBDD3, ETNK2, HPS6, ZNF775, CBARP, TMEM121, MTCH1, NEURL4, RPTOR,
TRIM46, RGS19, SMURF2P1, PHC1P1, HS1BP3, PEX10, FBXL14, LMTK1, ACTL10, FZR1, ZNF646, PPP4C, CEP164, GOLGA2P10, SUN2, XKR8, PHOSPHO1, CHMP6, MOB2, SLC4A11, ZNF512B, ELAC2, NECTIN2, NYAP1, ZNF574,
MAP3K10, KRTAP5-2, FADD, FNDC11, USP19, FKBPL, VPS9D1, CPTP, C11orf91, RABEP2, QRICH2, ZNF71, CCDC188, GNA11, GALE, ZFP41, RFLNA, SLC9A5, VILL, TBC1D10B, BRPF1, DGKQ, CEL, FOXO3B, RP11-178C3.8,
REXO4, MAPK12, UNC45A, AARS2, ZNF524, SH2D3C, ESRRA, SEMA6B, CTDP1, RNF40, CLMB, CAPN10, CERS1, RP11-298A10.1, PDLIM4, AP5Z1, PLCH2, TEPSIN, ZBTB17, DUSP8P5, MON1A, NDOR1, URAHP, PLEKHG5, BAHD1,
BCAN, CDC37, SLC33A2, MAP1S, ALOX12, CARD9, ST3GAL3, CEP170B, HSD17B1P1, KIAA2013, CAPN15, ZNF446, SIN3B, RAB11FIP5, NLRX1, TIGD5, POLRMT, GMIP, HYAL3, TSSK5P, ATP5MF-PTCD1, ZDHHC1, RAB5C, TBC1D22A, SENP3,
ARRDC1, LEMD2, ZFP92, SPATA25, BCAT2, EDC4, INPP5E, KIF28P, TRIM65, ABCD1, TUT1, GOLGA8K, OXCT2P1, CCDC154, C17orf100, KLHL25, BOK, LRRC14, TSSC4, ZGLP1, ITPKC, CDC34, SELENOO, SDCBP2, NAGS,
ZNF319, TRPV4, PVR, AP5B1, ZNHIT2, TDRD10, DNAAF19, LTB4R2, TXNRD2, SCO2, SHISA5, SLX9, SGTA, GORASP1, TRABD, ZNF837, TRIP6, FRS3, INTS1, TTC36, MEPCE, ZNF598, DAGLA, SNAPC4, ARL8A,
B3GNT8, PCSK4, ELL3, LRRC45, CACNG6, LRRC20, CMTM1, CFAP46, SMARCD2, EIPR1, RP11-927P21.7, GJD3, SH3RF3, TYK2, SLC38A10, GIPC1, TMEM240, SCNN1D, ZNF316, SHARPIN, ASMTL, HSD17B1, CORO1B, DGCR8, HPCAL1,
EXOC7, ZBTB45, CCDC183, TRMT2A, FARSA, HID1, MCRIP1, OXLD1, HSF1, EPHA2, RPUSD2, SIRT6, SLC2A6, WDR24, DCAF15, GRN, RPAP1, MIER2, RHOC, KDM8, DNM2, ELMO3, INPPL1, CFAP119, LRRC75B,
UPF1, GPSM1, DNASE1L2, ZNF513, C1orf35, CTXN1, RASIP1, MYO1C, TSC22D4, PPAN-P2RY11, ZBED1, FLYWCH1, ZNF581, ATG4B, HBQ1, ZBTB7B, PTDSS2, TAB1, STRN4, FLII, CTSZ, GPS1, ABCG4, PLCB3, CPSF1
